Structure: PLML
Species: Caenorhabditis elegans
Database: Alliance of Genome Resources curated wild-type expression
Description: Posterior lateral microtubule cell, touch receptor
Identifier: WBbt:0004104
Parent terms: is a lumbar left ganglion neuron; is a PLM

Genes expressed here (136):
- acc-1 (Acetylcholine-gated chloride channel subunit acc-1;Ligand-gated ion channel 50): (Nematoda Life Stage, in situ reporter) PMID:26705699
- acp-2 (ACid Phosphatase family): (Nematoda Life Stage, in situ reporter) PMID:23233530
- acr-23 (Acetylcholine receptor monepantel-1;Betaine receptor acr-23): (Nematoda Life Stage, in situ reporter) PMID:24212673
- adm-4 (Disintegrin and metalloproteinase domain-containing protein 17 homolog): (Nematoda Life Stage, in situ reporter) PMID:35294233
- aha-1 (Aryl hydrocarbon receptor nuclear translocator homolog): (Nematoda Life Stage, in situ reporter) PMID:23825972
- ahr-1 (Aryl hydrocarbon receptor protein 1): (Nematoda Life Stage, in situ reporter) PMID:15136141; (Nematoda Life Stage, in situ reporter) PMID:30291162
- alr-1 (Homeobox ARX homolog alr-1): (Nematoda Life Stage, in situ reporter) PMID:21368126; (Nematoda Life Stage, in situ reporter) PMID:22087002; 3 more
- ari-1.1 (E3 ubiquitin-protein ligase ari-1.1): (Nematoda Life Stage, in situ reporter) PMID:26539892
- C03A3.3 (Metallo-beta-lactamase domain-containing protein): (Nematoda Life Stage, in situ reporter) PMID:12124626
- cam-1 (Tyrosine-protein kinase receptor cam-1): (Nematoda Life Stage, in situ reporter) PMID:10556063
- cct-2 (T-complex protein 1 subunit beta): (Nematoda Life Stage, in situ reporter) PMID:12124626
- cct-4 (T-complex protein 1 subunit delta): (Nematoda Life Stage, in situ reporter) PMID:12124626
- ceh-100 (Homeobox domain-containing protein): (L4 larva Ce, expression assay) PMID:32814896
- ceh-13 (Homeobox protein ceh-13): (Nematoda Life Stage, in situ reporter) PMID:26547238; (Nematoda Life Stage, in situ reporter) PMID:26539892
- ceh-14 (LIM/homeobox protein ceh-14): (Nematoda Life Stage, in situ reporter) PMID:23608457
- ceh-18 (Homeobox protein ceh-18;POU domain protein): (L4 larva Ce, in situ reporter) PMID:32814896
- ceh-21 (Homeobox protein ceh-21): (L4 larva Ce, in situ reporter) PMID:32814896
- ceh-30 (Homeobox protein ceh-30): (L4 larva Ce, in situ reporter) PMID:32814896
- ceh-38 (Homeobox protein ceh-38;One cut domain family member): (L4 larva Ce, in situ reporter) PMID:32814896
- ceh-39 (Homeobox protein ceh-39): (L4 larva Ce, in situ reporter) PMID:32814896
- ceh-41 (Homeobox domain-containing protein): (L4 larva Ce, in situ reporter) PMID:32814896
- ceh-44 (Homeobox protein cut-like ceh-44): (L4 larva Ce, expression assay) PMID:32814896
- ceh-48 (One cut domain family member): (L4 larva Ce, in situ reporter) PMID:32814896
- ceh-58 (Homeobox domain-containing protein): (L4 larva Ce, expression assay) PMID:32814896
- ceh-74 (Homeobox domain-containing protein): (L4 larva Ce, in situ reporter) PMID:32814896
- ceh-82 (Homeobox domain-containing protein): (L4 larva Ce, in situ reporter) PMID:32814896
- ceh-88 (Homeobox domain-containing protein): (L4 larva Ce, in situ reporter) PMID:32814896
- ceh-89 (Homeodomain-only protein): (L4 larva Ce, expression assay) PMID:32814896
- chdp-1 (Calponin homology domain-containing protein): (adult Ce, in situ reporter) PMID:27415421; (fully-elongated embryo Ce, in situ reporter) PMID:27415421; 1 more
- chhy-1 (Chondroitin hydrolase): (Nematoda Life Stage, in situ reporter) PMID:20576486
- clec-38 (C-type lectin domain-containing protein 38): (Nematoda Life Stage, in situ reporter) PMID:18434533
- coel-1 (Tubulin-specific chaperone cofactor E-like protein): (Nematoda Life Stage, in situ reporter) PMID:24098140
- daf-1 (Cell surface receptor daf-1): (Nematoda Life Stage, in situ reporter) PMID:10887089
- deg-3 (Acetylcholine receptor subunit alpha-type deg-3): (Nematoda Life Stage, in situ reporter) PMID:7718248
- degt-1 (Acid-sensing ion channel 1): (Nematoda Life Stage, in situ reporter) PMID:20512132
- dgn-1 (Dystroglycan 1): (Nematoda Life Stage, in situ reporter) PMID:22275151; (Nematoda Life Stage, in situ reporter) PMID:26539892
- dlk-1 (Mitogen-activated protein kinase kinase kinase dlk-1): (Nematoda Life Stage, in situ reporter) PMID:25359212
- dop-1 (Dopamine receptor 1): (Nematoda Life Stage, in situ reporter) PMID:14739932
- dsh-1 (DiSHevelled related): (Nematoda Life Stage, in situ reporter) PMID:26460008
- dyn-1 (Dynamin): (Nematoda Life Stage, in situ reporter) PMID:26539892
- eat-4 (Major facilitator superfamily (MFS) profile domain-containing protein;putative vesicular glutamate transporter eat-4): (Nematoda Life Stage, in situ reporter) PMID:24243022; (Nematoda Life Stage, in situ reporter) PMID:9870947; 1 more
- egl-2 (Potassium voltage-gated channel protein eag): (Nematoda Life Stage, in situ reporter) PMID:26539892
- egl-5 (Homeobox protein egl-5): (Nematoda Life Stage, in situ reporter) PMID:26539892; (Nematoda Life Stage, in situ reporter) PMID:35226663; 1 more
- elp-1 (Echinoderm microtubule-associated protein-like elp-1;HELP domain-containing protein): (Nematoda Life Stage, in situ reporter) PMID:19014691
- elpc-1 (Elongator complex protein 1): (Nematoda Life Stage, in situ reporter) PMID:19593383; (Nematoda Life Stage, in situ reporter) PMID:26539892
- exc-9 (Cysteine-rich protein 1): (Nematoda Life Stage, in situ reporter) PMID:26539892
- flp-20 (FMRF-Like Peptide): (Nematoda Life Stage, in situ reporter) PMID:15236235; (Nematoda Life Stage, in situ reporter) PMID:33378642
- frpr-12 (G-protein coupled receptors family 1 profile domain-containing protein): (Nematoda Life Stage, in situ reporter) PMID:34741504
- gab-1 (Gamma-aminobutyric acid receptor subunit beta): (Nematoda Life Stage, in situ reporter) PMID:27740909; (Nematoda Life Stage, in situ reporter) PMID:22087002
- gcy-35 (Guanylate cyclase domain-containing protein;Soluble guanylate cyclase gcy-35): (Nematoda Life Stage, in situ reporter) PMID:15220933
- glr-8 (Ionotropic glutamate receptor L-glutamate and glycine-binding domain-containing protein): (Nematoda Life Stage, in situ reporter) PMID:33378642; (Nematoda Life Stage, in situ reporter) PMID:11222641
- gpa-16 (Guanine nucleotide-binding protein alpha-16 subunit): (Nematoda Life Stage, in situ reporter) PMID:10192394
- hlh-14 (Helix-loop-helix protein 14): (Nematoda Life Stage, in situ reporter) PMID:21698137
- hmbx-1 (Homeobox-containing protein 1): (L4 larva Ce, in situ reporter) PMID:32814896
- inx-13 (Innexin): (Nematoda Life Stage, in situ reporter) PMID:26539892
- inx-3 (Innexin-3): (Nematoda Life Stage, in situ reporter) PMID:19621339
- inx-7 (Innexin;Innexin-7): (Nematoda Life Stage, in situ reporter) PMID:19621339
- klp-20 (Kinesin-like protein klp-20): (L1 larva Ce, expression assay) PMID:36893881
- kqt-1 (Potassium voltage-gated channel subfamily KQT member 5): (Nematoda Life Stage, in situ reporter) PMID:15797864
- kqt-3 (Potassium voltage-gated channel subfamily KQT member 1): (Nematoda Life Stage, in situ reporter) PMID:15797864
- kvs-4 (BTB domain-containing protein;putative voltage-gated potassium channel subunit kvs-4): (Nematoda Life Stage, in situ reporter) PMID:26762178
- lgc-12 (Ligand-Gated ion Channel): (Nematoda Life Stage, in situ reporter) PMID:26539892; (Nematoda Life Stage, in situ reporter) PMID:22087002
- lgc-37 (Ligand-Gated ion Channel): (Nematoda Life Stage, in situ reporter) PMID:22087002; (Nematoda Life Stage, in situ reporter) PMID:27740909
- lin-14 (Protein lin-14): (Nematoda Life Stage, in situ reporter) PMID:22692424; (Nematoda Life Stage, in situ reporter) PMID:28930688
- lin-29 (C2H2-type domain-containing protein;Zinc finger transcription factor lin-29): (L4 larva Ce, expression assay) PMID:30599092; (adult Ce, expression assay) PMID:30599092
- lin-4 (ncRNA): (Nematoda Life Stage, in situ reporter) PMID:22692424
- lin-41 (Protein lin-41): (Nematoda Life Stage, expression assay) PMID:35622497
- mab-21 (Protein male abnormal 21): (Nematoda Life Stage, in situ reporter) PMID:11500979; (Nematoda Life Stage, in situ reporter) PMID:26539892
- max-2 (Serine/threonine-protein kinase max-2;non-specific serine/threonine protein kinase): (Nematoda Life Stage, in situ reporter) PMID:17050621
- mbl-1 (Muscleblind-like protein): (Nematoda Life Stage, in situ reporter) PMID:37603562
- mec-10 (Degenerin mec-10): (Nematoda Life Stage, in situ reporter) PMID:20512132
- mec-17 (Alpha-tubulin N-acetyltransferase 1;N-acetyltransferase domain-containing protein): (Nematoda Life Stage, in situ reporter) PMID:12124626
- mec-18 (AMP-binding domain-containing protein): (Nematoda Life Stage, in situ reporter) PMID:23825972
- mec-19 (uncharacterized protein): (Nematoda Life Stage, in situ reporter) PMID:22087002
- mec-2 (Band 7 domain-containing protein;Mechanosensory protein 2): (Nematoda Life Stage, in situ reporter) PMID:7477350; (Nematoda Life Stage, in situ reporter) PMID:15530389; 1 more
- mec-3 (Mechanosensory protein 3): (Nematoda Life Stage, in situ reporter) PMID:26547238; (Nematoda Life Stage, in situ reporter) PMID:2576011; 2 more
- mec-4 (Degenerin mec-4): (Nematoda Life Stage, immunohistochemistry) PMID:8655580; (Nematoda Life Stage, in situ reporter) PMID:9735371; 1 more
- mec-6 (Mechanosensory abnormality protein 6): (Nematoda Life Stage, in situ reporter) PMID:12478294
- mec-7 (Tubulin beta-1 chain): (Nematoda Life Stage, in situ reporter) PMID:1639062; (Nematoda Life Stage, in situ reporter) PMID:8303295; 3 more
- mfb-1 (F-box domain-containing protein): (Nematoda Life Stage, RNA in situ) PMID:25653375
- micu-1 (Calcium uptake protein 1 homolog, mitochondrial): (Nematoda Life Stage, in situ reporter) PMID:31983639
- mig-10 (Abnormal cell migration protein 10): (Nematoda Life Stage, in situ reporter) PMID:26539892
- mig-2 (Ras-related C3 botulinum toxin substrate 1;Signal recognition particle protein): (Nematoda Life Stage, in situ reporter) PMID:26539892
- mir-241 (ncRNA): (Nematoda Life Stage, in situ reporter) PMID:26539892
- mps-1 (MiRP K channel accessory Subunit): (Nematoda Life Stage, in situ reporter) PMID:12533541
- mtd-1 (Protein mtd-1): (Nematoda Life Stage, in situ reporter) PMID:12385749
- nck-1 (NCK (Non-Catalytic region of tyrosine Kinase) adaptor protein family): (Nematoda Life Stage, in situ reporter) PMID:21443870; (Nematoda Life Stage, in situ reporter) PMID:22383893
- ncs-7 (EF-hand domain-containing protein): (Nematoda Life Stage, in situ reporter) PMID:22087002
- nid-1 (Nidogen): (Nematoda Life Stage, RNA in situ) PMID:10753123
- nipi-3 (Protein nipi-3): (Nematoda Life Stage, in situ reporter) PMID:26539892; (Nematoda Life Stage, in situ reporter) PMID:18394898
- nlp-69 (Neuropeptide-Like Protein): (Nematoda Life Stage, in situ reporter) PMID:22087002
- nlp-7 (Neuropeptide-like protein 7): (Nematoda Life Stage, in situ reporter) PMID:19875417
- nob-1 (Homeobox protein nob-1): (Nematoda Life Stage, in situ reporter) PMID:26547238
- nssp-76 (Activin_recp domain-containing protein): (Nematoda Life Stage, in situ reporter) PMID:12124626
- pag-3 (Zinc finger protein GFI1 homolog pag-3): (Nematoda Life Stage, in situ reporter) PMID:9169852
- pat-2 (Integrin alpha pat-2): (Nematoda Life Stage, in situ reporter) PMID:24806678
- pat-4 (Integrin-linked protein kinase homolog pat-4): (Nematoda Life Stage, in situ reporter) PMID:12015115
- pat-6 (Paralyzed arrest at two-fold protein 6): (Nematoda Life Stage, in situ reporter) PMID:12781130
- pdfr-1 (Calcitonin receptor-like protein 1): (Nematoda Life Stage, in situ reporter) PMID:23143519; (Nematoda Life Stage, in situ reporter) PMID:18390545; 1 more
- php-3 (Homeobox protein php-3): (Nematoda Life Stage, in situ reporter) PMID:26539892
- pkc-1 (Protein kinase C;Protein kinase C-like 1B): (Nematoda Life Stage, immunohistochemistry) PMID:8132661
- poml-1 (PON (paraoxonase) and MEC-6 Like): (Nematoda Life Stage, in situ reporter) PMID:22087002; (Nematoda Life Stage, in situ reporter) PMID:26539892
- prde-1 (piRNA biogenesis factor prde-1): (adult Ce, RNA in situ) PMID:29395906
- ptl-1 (Microtubule-associated protein): (Nematoda Life Stage, immunohistochemistry) PMID:8937984; (Nematoda Life Stage, in situ reporter) PMID:18807071
- ptrn-1 (Patronin (microtubule-binding protein) homolog): (Nematoda Life Stage, in situ reporter) PMID:25437544
- rfip-1 (FIP-RBD domain-containing protein): (Nematoda Life Stage, RNA in situ) PMID:26539892; (Nematoda Life Stage, in situ reporter) PMID:26539892
- rhgf-1 (Guanine nucleotide exchange factor): (Nematoda Life Stage, in situ reporter) PMID:14657363; (Nematoda Life Stage, in situ reporter) PMID:25359212
- rhgf-2 (DH domain-containing protein): (Nematoda Life Stage, in situ reporter) PMID:22363657
- riok-1 (Serine/threonine-protein kinase RIO1): (Nematoda Life Stage, in situ reporter) PMID:24929033
- rpm-1 (E3 ubiquitin-protein ligase rpm-1): (Nematoda Life Stage, in situ reporter) PMID:18385318
- sam-10 (Single-stranded DNA-binding protein homolog sam-10): (Nematoda Life Stage, in situ reporter) PMID:21115607; (Nematoda Life Stage, in situ reporter) PMID:26539892
- shw-3 (BTB domain-containing protein): (Nematoda Life Stage, in situ reporter) PMID:19387491; (Nematoda Life Stage, immunohistochemistry) PMID:19387491
- spas-1 (Spastin homolog): (L4 larva Ce, in situ reporter) PMID:32550364
- srg-31 (Serpentine receptor class gamma-31): (Nematoda Life Stage, in situ reporter) PMID:29293491
- srx-113 (7TM GPCR serpentine receptor class x (Srx) domain-containing protein): (Nematoda Life Stage, in situ reporter) PMID:29293491
- str-33 (G-protein coupled receptor str-33): (Nematoda Life Stage, in situ reporter) PMID:21937442
- svh-5 (ETS domain-containing protein;Ets-domain protein): (Nematoda Life Stage, in situ reporter) PMID:26539892
- tba-1 (Tubulin alpha chain): (Nematoda Life Stage, immunohistochemistry) PMID:7742369; (Nematoda Life Stage, in situ reporter) PMID:7742369; 1 more
- tba-2 (Tubulin alpha-2 chain): (Nematoda Life Stage, in situ reporter) PMID:8263934
- tiam-1 (DH domain-containing protein): (Nematoda Life Stage, in situ reporter) PMID:22570618
- txdc-9 (Thioredoxin domain-containing protein 9): (Nematoda Life Stage, RNA in situ) PMID:25575561
- tyra-2 (Tyramine receptor tyra-2): (Nematoda Life Stage, in situ reporter) PMID:26539892
- unc-104 (Kinesin-like protein unc-104): (Nematoda Life Stage, in situ reporter) PMID:24373971
- unc-32 (V-type proton ATPase 116 kDa subunit a 1): (Nematoda Life Stage, in situ reporter) PMID:11110798
- unc-36 (Voltage-dependent calcium channel unc-36): (Nematoda Life Stage, in situ reporter) PMID:16838374
- unc-51 (Serine/threonine-protein kinase unc-51): (Nematoda Life Stage, expression assay) PMID:31676756
- unc-69 (Short coiled-coil protein;Short coiled-coil protein homolog): (Nematoda Life Stage, in situ reporter) PMID:16725058
- unc-7 (Innexin;Innexin unc-7): (Nematoda Life Stage, in situ reporter) PMID:31995033
- unc-73 (CRAL-TRIO domain-containing protein;DH domain-containing protein;Rho guanine nucleotide exchange factor 26;Triple functional domain protein): (Nematoda Life Stage, in situ reporter) PMID:9529254
- unc-86 (Transcription factor unc-86): (Nematoda Life Stage, immunohistochemistry) PMID:2257628; (L4 larva Ce, expression assay) PMID:32814896; 2 more
- unc-9 (Innexin;Innexin unc-9): (Nematoda Life Stage, in situ reporter) PMID:19621339
- unc-97 (LIM domain-containing protein unc-97): (Nematoda Life Stage, in situ reporter) PMID:9885243
- vab-1 (Ephrin receptor 1): (Nematoda Life Stage, immunohistochemistry) PMID:22383893
- vab-3 (Paired box protein 6 homolog): (L4 larva Ce, in situ reporter) PMID:32814896
- zag-1 (Zinc finger E-box-binding homeobox protein zag-1): (Nematoda Life Stage, in situ reporter) PMID:30291162; (L4 larva Ce, in situ reporter) PMID:32814896
- zyg-8 (Serine/threonine-protein kinase zyg-8): (Nematoda Life Stage, immunohistochemistry) PMID:22956537
